Organism: Homo sapiens
Source: Enrichr library WikiPathways 2016
Set type: genes taking part in a curated pathway
Resource: http://www.wikipathways.org/index.php/Download_Pathways

Genes (55):
APAF1, ATXN2, CASP2, CASP3, CASP6, CASP7, CASP9, CCNE1, CCNE2, CYCS, DDC, EPRS1, GPR37, HTRA2, LRRK2, MAPK11, MAPK12, MAPK13, MAPK14, MIR10A, MIR1224, MIR128-2, MIR1294, MIR132, MIR16-2,
MIR195, MIR19A, MIR19B1, MIR19B2, MIR212, MIR26A1, MIR26A2, MIR30A, MIR431, MIR4448, MIR503, PARK7, PINK1, PRKN, SEPTIN5, SLC6A3, SNCA, SNCAIP, SYT11, TH, UBA1, UBA7, UBB, UBE2G1, UBE2G2,
UBE2J1, UBE2J2, UBE2L3, UBE2L6, UCHL1

Set: Parkinsons Disease Pathway Homo sapiens WP2371
